Gene set: Ceramide (d18:1/12:0)
Species: Homo sapiens
Database: Harmonizome dataset HMDB Metabolites of Enzymes
Link: http://www.hmdb.ca/metabolites/HMDB04947
Set type: metabolite
Association: protein-metabolite associations by manual literature curation
Measurement: association by literature curation

Genes (68):
ABCA7, ACER1, ACER2, ASAH1, ASAH2, ASAH2B, B3GALT5, B3GNT5, CD1A, CD1B, CD1C, CD1D, CD1E, CERK, CERS1, CERS5, CERT1, CPTP, ENPP7, GALC, GBA1, GBA2, GBGT1, GLTP, GLTPD2,
GM2A, GPAA1, KLRB1, LBP, LCT, NPC2, NSMAF, PIGA, PIGB, PIGC, PIGF, PIGG, PIGH, PIGK, PIGL, PIGM, PIGN, PIGO, PIGP, PIGQ, PIGS, PIGT, PIGU, PIGV, PIGW,
PIGX, PIGY, PIGZ, PLEKHA8, PLEKHA8P1, PLPP1, PLPP2, PLPP3, SGMS1, SGMS2, SGPL1, SMPD1, SMPD2, SMPD3, SMPD4, SPHK1, UGCG, UGT8
